Listeria welshimeri: curated Gene Ontology annotations
Source: UniProt-GOA
Evidence codes: IDA direct assay; IPI physical interaction

acetaldehyde catabolic process (biological process, GO:0046187)
- aad (Aldehyde-alcohol dehydrogenase): involved in, IDA PMID:20507888

alcohol catabolic process (biological process, GO:0046164)
- aad: involved in, IDA PMID:20507888

alcohol dehydrogenase (NAD+) activity (molecular function, GO:0004022)
- aad: enables, IDA PMID:20507888

heat shock protein binding (molecular function, GO:0031072)
- aad: enables, IPI with UniProtKB:P10809 PMID:20507888
